# Aplasia of lacrimal and salivary glands ORPHA:86815

Organism: Homo sapiens
Source: Enrichr library Orphanet Augmented 2021
Set type: genes associated with a disease
Resource: http://www.orphadata.org/

Genes (101):
LDB2, KDR, ADAM33, ABCA8, FGF7, OLFML3, RUNX1T1, TMEM47, SFRP1, AQP1, SORBS1, ADGRL4, SEMA6D, GJA1, PTPRD, COL14A1, LAMA2, PDGFRA, FRZB, MRGPRF, EDNRB, PODN, PRRX1, ISLR, TRIL,
FIBIN, COL3A1, DCN, ZNF423, CXCL12, CYYR1, TSPAN11, PDZRN3, CHRDL1, TEK, COL5A2, SLIT2, TMEM100, BOC, POSTN, LRFN5, SVEP1, COL15A1, THY1, FGF10, SYNPO2, FAM13C, ANGPTL2, APLNR, FREM1,
RSPO3, MAGEL2, PDZRN4, FBXL7, HEPH, COL1A2, BGN, PCDH18, DPT, EFS, MXRA5, TMEM132C, RGS5, ZNF521, ADAMTS5, PTN, MMP2, FAM162B, IGFBP5, PREX2, PRKG1, RASL12, EDNRA, CDH11, SULF1,
PDGFRB, ITGA8, MYOC, FMOD, MFAP4, TNMD, SGCD, SLIT3, LMOD1, GUCY1A2, MEDAG, VCAM1, CDO1, FNDC1, ADAMTS9, NDNF, LUM, PABPC5, SFRP2, RAMP2, KCNT2, SMOC2, TCEAL7, RCAN2, SPARCL1,
MYOCD
